# Kidney_Yang05_50genes_UpExpressedClass1

Organism: Homo sapiens
Source: GeneSigDB
Tissue: Kidney
Study organism: Human
Platform: affy_U133Plus2
Source paper: PMID 15994935, Table3a1

Table 3a. Top 100 differentially expressed genes in class 1 and 2 PRCC (Genes upexpressed in class 1 PRCC) *D(i ) is a modified t statistic calculated by SAM. cFold change is shown in terms of a relationship between the tumor with higher expression and the tumor with lower expression.

Genes (30):
PRR15L, KAZN, CNTN4, KRT7, EPS8L1, SOSTDC1, PROM1, MMP15, KDF1, ZMYND12, SLC6A20, CLDN7, C6orf132, SLC44A4, MACC1, TMEM252, STAG3L3, ATXN1L, EPHA1, ASRGL1, FUT6, SEMA5A, CCL28, ST14, TMEM43,
OCLN, AR, IQCH, AHR, FHL1
